# fumarate hydratase activity

Organism: Candidozyma auris
Source: Gene Ontology annotations
Aspect: molecular function
Evidence codes: IEA electronic annotation

Catalysis of the reaction: (S)-malate = fumarate + H2O.

Genes annotated directly (2):
- B9J08_001207: enables, IEA
- CJI97_001399: enables, IEA

Identifier: GO:0004333
Parent terms: is a hydro-lyase activity
